GO term: Cdr2 medial cortical node complex
Species: Candida albicans SC5314
Database: Gene Ontology annotations
Description: A megadalton-sized complex at the medial cortex organized as an oligomeric core of SAD family protein kinases involved in cell size-dependent localization and phosphorylation of Wee1 during interphase.
Identifier: GO:0110115
Synonyms: interphase cortical node; interphase node
Parent terms: is a protein kinase complex; part of medial cortical node
Aspect: cellular component
Evidence codes: IEA electronic annotation

Genes annotated directly (1):
- GIN4 (protein kinase): part of, IEA
